Organism: Mus musculus
Source: Enrichr library KOMP2 Mouse Phenotypes 2022
Set type: genes associated with a phenotype
Resource: https://www.mousephenotype.org/

Genes (67):
Anapc13, Ap1ar, Ap4e1, Apeh, Aph1a, Ash1l, Ash2l, Cep19, Cluh, Dbn1, Ddx39a, Ddx55, Dnah1, Dop1b, Dsg2, Erg, Fam167a, Fastkd2, Fgf12, Foxj3, Gpr173, Hyal3, Il2rb, Irag2, Krt31,
Krtap17-1, Lep, Maea, Mdp1, Nacc2, Neurl2, Neurod2, Nub1, P4ha3, Pdik1l, Pgm1, Pla2g4e, Plac8, Plxnb3, Pom121, Ppara, Pptc7, Prg2, Rab24, Rap2b, Rasal2, Rhbdf2, Rpl7l1, Cabp1, Sack1h,
Sbk1, Sbno1, Slc35d1, Slc44a1, Slc46a3, Slc8b1, Smarcb1, Snx15, Sptssb, Timmdc1, Tmprss6, Trib1, Tuft1, Ube2b, Usp19, Vdac3, Vezt

Gene set: Abnormal Coat Appearance (MP:0001510)
